PC(18:3(9Z,12Z,15Z)/20:0)
Homo sapiens, Harmonizome dataset HMDB Metabolites of Enzymes

Link: http://www.hmdb.ca/metabolites/HMDB08208
Set type: metabolite
Association: protein-metabolite associations by manual literature curation
Measurement: association by literature curation

Genes (77):
PITPNM1, SCGB1A1, PLSCR1, PCYT1A, ARFGAP1, PLTP, PLA2G2D, PLB1, ATP8A1, PEMT, ATP8B3, PLD4, PITPNM3, CEPT1, ATP8B2, LYPLA2, PLA2G10, PLSCR3, ATP11A, PTDSS1, PLA2G4C, SGMS2, PLA2G2F, PLD3, PLA2G4E,
PLA2G6, PLA2G1B, ABCB4, PITPNM2, PNPLA6, PLSCR2, PLA2G4D, PLD6, LPCAT3, PLA2G4F, PLA2G12B, ATP10B, CHKA, PLSCR4, PLA2G3, ATP9A, PLSCR5, MOGAT2, APOA5, ATP8B4, PLA2G2C, BDH1, PLA2G12A, PLA2G4A, LRAT,
ATP11C, PCTP, PEBP1, PLD2, PEBP4, LPCAT2, SGMS1, LPCAT1, PLA2G2A, PLCD3, ATP8A2, PCYT1B, LYPLA1, PLA2G4B, PLA2G2E, ATP10D, ATP10A, CHPT1, PLD1, PITPNA, CLC, ATP11B, LCAT, ATP8B1, PITPNB,
PLA2G15, PLA2G5
